GO term: skeletal system morphogenesis
Species: Bos taurus
Database: Gene Ontology annotations
Description: The process in which the anatomical structures of the skeleton are generated and organized.
Identifier: GO:0048705
Synonyms: skeletal morphogenesis
Parent terms: is a animal organ morphogenesis; part of skeletal system development
Child terms with annotated genes: cartilage condensation (1); embryonic skeletal system morphogenesis (22); bone trabecula formation (1); bone morphogenesis (30)
Aspect: biological process
Evidence codes: IBA biological aspect of ancestor; IEA electronic annotation; ISS sequence or structural similarity

Genes annotated directly (1):
- PRKRA (protein activator of interferon induced protein kinase EIF2AK2): involved in, ISS

Genes annotated directly: involved in, IEA (5):
ANKRD11, FGFR2, HHIP, LAMA5, MEGF8

Genes annotated directly: involved in, IBA (7):
- COL1A1 (collagen type I alpha 1 chain)
- RFLNB (refilin B)
- COL5A1 (collagen type V alpha 1 chain)
- COL11A2 (collagen type XI alpha 2 chain)
- COL11A1 (collagen type XI alpha 1 chain)
- COL5A3 (collagen type V alpha 3 chain)
- COL2A1 (collagen type II alpha 1 chain)

Further genes annotated to more specific terms (47):
PHOSPHO1, COL13A1, HOXD3, LRP5, SCX, IRX5, SOX9, ATF2, DYNC2I1, CER1, EIF4A3, OSR1, ANXA6, HOXA1, HOXB4, MTHFD1L, SULF1, DSCAML1, ATG9A, PDGFRA, CYP26B1, RAB23, INPPL1, NPPC, TFAP2A,
TWIST1, HOXC11, NEUROG1, FOXC1, BMP4, MEF2C, FREM1, RARG, HOXA11, MMP13, LTF, TIFAB, FGFR3, HOXD9, HOXC9, OSR2, IFITM5, FBN2, HOXD11, HOXA3, NIPBL, ACTN3
